Mouse Motor Cortex-cluster-S100b+ Layer 5 Glutamatergic Neuron, Intratelencephalon-Projecting 1
Mus musculus, Enrichr library Azimuth 2023

Set type: marker genes of a cell type
Resource: https://azimuth.hubmapconsortium.org/

Genes (9):
- S100b (S100 protein, beta polypeptide, neural)
- Grik3 (glutamate receptor, ionotropic, kainate 3)
- Galntl6 (UDP-N-acetyl-alpha-D-galactosamine:polypeptide N-acetylgalactosaminyltransferase-like 6)
- Ncam2 (neural cell adhesion molecule 2)
- Cdh12 (cadherin 12)
- Deptor (DEP domain containing MTOR-interacting protein)
- Pde1a (phosphodiesterase 1A, calmodulin-dependent)
- Ca10 (carbonic anhydrase 10)
- AC129186.1
